Gene set: PRKD3
Species: Homo sapiens
Database: Harmonizome dataset KEA Substrates of Kinases
Description: protein kinase D3. This gene belongs to the multigene protein kinase D family of serine/threonine kinases, which bind diacylglycerol and phorbol esters. Members of this family are characterized by an N-terminal regulatory domain comprised of a tandem repeat of cysteine-rich zinc-finger motifs and a pleckstrin domain. The C-terminal region contains the catalytic domain and is distantly related to calcium-regulated kinases. Catalytic activity of this enzyme promotes its nuclear localization. This protein has been implicated in a variety of functions including negative regulation of human airway epithelial barrier formation, growth regulation of breast and prostate cancer cells, and vesicle trafficking. [provided by RefSeq, Jan 2015] (NCBI Entrez Gene Database, 23683)
Link: http://www.ncbi.nlm.nih.gov/gene/23683
Set type: kinase
Association: substrate-kinase associations from low-throughput or high-throughput phosphoproteomics data
Measurement: association by data aggregation

Genes (6):
- HDAC5 (histone deacetylase 5)
- PRKD1 (protein kinase D1)
- GSK3A (glycogen synthase kinase 3 alpha)
- GIT1 (GIT ArfGAP 1)
- VAMP2 (vesicle associated membrane protein 2)
- BCL6 (BCL6 transcription repressor)
